Kinase: FLT1 (fms related receptor tyrosine kinase 1)
Species: Homo sapiens
Database: KEA3, ARCHS4.coexp library
Content: genes co-expressed with the kinase across public RNA-seq samples

Co-expressed genes (300):
CSHL1, EXOC3L1, ADAM10, SPATA6, ADAM12, PSG8, RPF2P2, PLEKHG1, FGD5, FOXI2, JAM3, RPL23AP35, LVRN, SH3TC2, DACT2, PAPPA, NID2, FAM124B, ARHGEF12, DOCK1, PRDM6, ITGA5, EBI3, COLEC12, NMRK1,
HEY1, TIE1, SHROOM4, SLC16A1, COBLL1, LAMA4, VWF, PEAR1, CGB3, PPFIBP2, BCL6B, HSPG2, TAC4, RHOJ, SYT2, ADCY4, TSPAN18, ITPRIPL2, GJA4, RHOB, ADGRL2, PTPRG, PECAM1, DOCK4, SHISAL2A,
ECSCR, GJA5, RAPGEF2, TBX3, RASA1, RALB, PSG11, DIAPH2, DLL4, ITIH5, PAPPA2, HEY2, STARD13, TFAP4, CTTNBP2NL, ARHGAP28, NOTCH4, CHST1, PXDN, TACC1, SEC14L1, PPP1R1C, ESM1, SEMA4C, DCBLD1,
RASGRP3, DOCK6, PREX2, APLNR, CTNNB1, COL4A1, SVEP1, SCARF1, EGFL7, NUP98, CEMIP2, SPTBN1, PSG1, ARAP3, PSG7, GRK5, FZD4, SPRY4, TNFRSF13C, PCDH1, CAPN6, DOCK9, TREML2, LHFPL5, APLN,
LGALS13, SMAD6, CGNL1, ADAMTS9, SPATA2P1, PLK2, MARCHF3, YES1, TLNRD1, CGA, PRND, KRTAP10-10, ENDOU, FNDC3B, SHE, SIPA1L2, CLEC1A, NLRP11, CLEC14A, DYRK4, GDPD5, FLI1, GNA14, GALNT18, ANKLE1,
APOLD1, SMAGP, CD34, PMP22, ESAM, HSD17B1, CSH1, MYCT1, MBNL3, LIFR, USP31, LDB2, DCHS1, FMNL3, PIK3C2A, ENG, HSD3B1, RBMS1, ISM2, KDR, SOX18, MMRN2, SERPINH1, RAPGEF5, LRRC32,
ACVRL1, LY6G6E, HYAL2, EPHB4, TMEM255B, ARHGAP29, MECOM, SOX17, VGLL3, MFSD2A, CYYR1, PCDH12, PTPRM, ITGA1, NPR1, PPFIBP1, TEK, DGKA, GIPC3, EHD4, PAGE4, PGF, RD3, INSR, CRYBG2,
GABRE, FOXO4, LYVE1, TM4SF18, N4BP3, ANGPT2, DYSF, AFAP1L1, PLXND1, ARHGAP31, ADGRL4, BEST1, SLCO2A1, COL18A1, SEMA6A, FLT4, FAM43A, HSPA12B, NHSL2, PODXL, CGB5, PRCP, TFPI, ERG, SHANK3,
KISS1, THBD, PALM2AKAP2, LAMB1, ITGA9, OLR1, THSD1, VASH1, TRPV6, JCAD, PSG4, CDH5, PSG5, EMCN, LPL, GH2, UNC5B, PHACTR2, ITM2A, SIGLEC6, LAMC1, GLP1R, RPS6KA2, COL15A1, FAM27D1,
SLC39A10, CALCRL, CRIM1, MCAM, PKNOX1, RAI14, KASH5, ROBO4, CDK15, TFPI2, FAR2, KLHL4, MTCYBP13, AFF1, ADRB3, RBMS2, EPAS1, SH2B3, ENPP1, CYP19A1, ERVW-1, F2RL2, CCM2L, EFNB2, SEMA3G,
ZFAT, SASH1, PSG6, PROCR, IL6ST, CYP11A1, SOX7, PSG3, SLC2A1, COL4A2, CDH13, GPR4, NID1, CGB8, XAGE2, RASIP1, PLVAP, FAM180B, ADGRF5, CD93, EOGT, LRRC74B, KIF26A, XAGE3, FERMT2,
PTPRB, NRP1, OIT3, SSX7, RAMP2, CHSY1, GARRE1, PIK3C2B, TACC2, DAB2, GABRB2, PDGFB, HECW2, RHOBTB1, SLC2A3, STS, ABCG2, PSG9, TJP1, PABPC4L, CSH2, EMP1, NRP2, CCN5, DLC1
